Organism: Homo sapiens
Source: Harmonizome dataset Allen Brain Atlas Prenatal Human Brain Tissue Gene Expression Profiles
Set type: tissue
Association: gene-tissue associations by differential expression of gene across tissues
Measurement: gene expression by microarray

High expression (537):
LINC00242, TRIM43, MIR9-3HG, RPL13AP17, FABP5P3, FCGBP, AJM1, PCDHB5, KRTAP4-3, SPRR2A, FABP5, ABL1, PRSS35, TSPAN5, NHLH1, FGFRL1, PHKA2, RELL1, IQGAP3, RPS13, MYRFL, TIMM8A, DKKL1, B3GNT8, SH2D6,
FAM13A, GNG5, LRP8, CDCA8, LOC284912, ITPRIPL1, RPL36, C18orf15, FOXN4, TEAD2, F2R, FBXL19-AS1, TPT1P9, C14orf93, RPL38, MIR99AHG, UCP2, GRTP1, EOMES, SORBS1, INSM1, NEUROD4, GSTM5, SNHG5, RPS20,
FLJ44635, APBA3, PDLIM1, DPY19L1, C8orf58, MGC70870, HGF, PRSS33, RBMS2, DDIAS, CA9, FUZ, HLA-F-AS1, SOX3, ZNF80, C2CD3, DSC1, NME4, SLC1A2, LINC01096, UXT, HYMAI, EP400P1, TMEM217, ZNF257,
TNC, MNX1, KIRREL2, PREX2, STAP2, CDIP1, PHLDA1, LYN, EFS, PCNX1, SLC16A1, ARPIN, GINS1, EZR, VHRT, RPL29, RAB7B, SPC24, TPT1P4, TPT1P8, MDK, TAS2R9, FOLH1, CHRDL2, FLJ43681,
RPL10A, SNRPF, PDE9A, MAPKAPK3, NF1, ANTXR2, CCND2, RALGAPA2, SEL1L3, CCER2, SCRT1, PALMD, THOC6, ACSS2, DCHS1, ALPL, SETD7, CTBP2, NEK9, RPS11, TIFA, BPIFA1, TMBIM1, CDCA5, ITGA7,
GKN2, XKR5, PLAGL1, CENPA, KRT5, RRM2, RBPJP6, CHRDL1, BCAS1, PRSS12, THSD1, PRLH, CAPZA3, CCDC14, CEP128, ZNF284, LRP5, TMEM235, OTX1, CDCA2, RPL29P2, UGT8, MIRLET7BHG, CNOT12, CENPF,
ZNF449, TRAIP, TLR6, GINS2, TENM4, ZNRF3, DDX11, SEPTIN9, GTPBP2, FAS, KIF2C, SP2, NCAPH, PTPRZ1, RBBP9, TONSL, BSPH1, ROBO2, UBE2CP4, MFGE8, SHMT2, DTL, AP4E1, RAD51, DEPDC7,
COL9A2, EMX2, RAD54L, COG2, MIMS2, PRR11, MYO1A, IL20RB, TMEM186, POLA2, USP36, OIP5, RNA28S5, GSTM2P1, CCNB2, EPHA3, SKA3, ABCC4, SNRPD2P1, RNF213, KIF14, SLC9A3-OT1, C1QL1, MXRA8, PKN3,
ACAA2, PSMB9, RAD51B, ABRAXAS1, C21orf58, MAG, LOC648771, NRP1, CTBP2P4, GINS4, HNRNPA3, SLC27A1, OR10G7, PPP1R17, PTX3, SCGB1D4, RTKN, KIF23, BEND3, APOM, SMC4, BLID, IGFBPL1, SGCB, RPE,
ARHGEF39, ANGPTL2, CDK4, TRIM5, BIRC5, MAN2C1, TRAPPC9, UBE2C, FOLH1B, ZNF559, AIF1L, CCNB1, RPL23AP53, MALT1, TRIM45, MSH5, OPN5, TMEM98, ACSM1, TRPT1, PIF1, STAP1, UHRF1, H2BC5, FIZ1,
ATP6V0A2, ERCC1, PER2, RPS14, NRM, SPAG5, ZNF775, PLAC9, KIFC1, DMRTA2, AAAS, CDC45, ZNF446, CDKAL1, SPRR2C, EVA1C, P2RY2, CBR3, PPIF, ALPK2, PKN2, UNC5CL, CDK2, RBPJ, TICRR,
POU3F2, MIR1915HG, SLC9B1P1, DIO2, ACTL6A, SETP10, RPL18AP3, LOC643387, LOC286359, RPS21, GPX3, SRSF1, TMLHE, FER1L6-AS2, TTF2, EML3, PTBP1, H3C6, BMPR1A, SYNE2, IRF7, BMP7, ST6GALNAC1, PRR13, DDAH2,
ARID5A, CDC20, THBS2, SAAL1, PPP2R2B, MTMR11, NASP, SH3RF3-AS1, ZNF441, KIF4A, RPA1, ATP6V1G3, QSOX2, HS3ST1, E2F8, GSTM2, POLG, AGO1, CLCA1, ORC1, CEP152, RPL35A, S100A2, TTBK2, SLC43A3,
ALG2, NEUROG1, OPLAH, SLF2, PDE6B, PLK1, RPEL1, C8orf88, FMNL2, H2AC4, MFAP4, KIF26B, RPL23AP82, TFAP2C, RACK1, C1RL, MDFI, PKMYT1, CENPU, ATF1, NEUROG2, SYNGR1, PAG1, MPPED2, SLC9B1,
IGDCC3, SPECC1, GLYATL2, KHDC4, PI4K2B, PDIA6, COL4A6, RLBP1, ESCO2, MCM7, SACK1D, RPL10P1, KIF15, KIF11, GCC1, ZNF747, H4C9, SLC26A10P, EPOP, ECH1, FAM199X, PCLAF, HRCT1, MTRFR, HNRNPA1P12,
RPL23AP7, TNP1, SERINC2, ITGAV, ZNF646, MMS22L, ESRP1, GTSE1, CCDC190, MORC4, ACIN1, TBC1D1, LOC728637, PRKCQ-AS1, H2AC8, TPX2, CENPM, LTBP1, DHODH, PHF12, E2F1, MRPL51, LOC390705, MCM2, CKAP2L,
ARHGAP19, MYO10, TROAP, LOC100129492, PIK3R2, CEP55, A4GNT, LSM2, ANKHD1, TRAPPC6A, NHERF4, POLD1, PACSIN3, LEMD1, C8orf76, FANCD2, AGAP2-AS1, POC1A, LOC100130357, RECQL, HNRNPA1P33, ASF1B, PLEKHF2, POLQ, PIMREG,
LRRC37A16P, UBA52, GHRL, SEMA3C, CDT1, RNF114, ERCC6L, SLCO1C1, NDC80, ZNF564, CNOT6, MGC16275, H2AX, BORA, CLNS1A, TKTL1, SHCBP1, EMP3, SF3B4, DDX31, TOP2A, SPRR2E, PINLYP, XPNPEP2, VSX2,
TTYH2, PLEKHO2, MAGEB3, PTTG2, METTL16, EME1, FRMD4A, C20orf144, FAM53A, THUMPD2, CINP, MCM10, LOC439933, SH2D4A, MKLN1, E2F2, DUSP16, H2BC11, NUF2, SPRR2D, ESPL1, GLI3, CDKN2C, NOTCH2, PLEKHG4,
CA14, MID1IP1, VANGL2, OGFOD3, PLEKHH3, S1PR3, UNC5D, H2BC15, AKT2, CEP41, SGO1, MELK, MAST4, ADGRV1, H3C2, HAUS8, H1-5, PRC1, DVL2, H1-3, ADM, CYP7A1, PRKY, SPATA1, KNSTRN,
WDR20, SNRPD3, SOX11, CDON, CENPN, CTSZ, LOC100132356, ELP2, BBS2, CAPG, LY6G6D, RPL10L, KRT6C, METTL1, SNF8, FBXO5, MCM4, TMEM132B, SNHG1, ZHX3, TRIP10, DCPS, MOB3C, BRCA1, H3C7,
PEA15, LRR1, NUP98, F3, SMO, NCAPD2, CNTLN, CZIB, H3C8, ZMYM5, NEURL3, HMGB2

Low expression (518):
MISO1, WDR44, DNAJC25, LOC100132062, TSC22D3, GUCY1B1, IGFL2, C11orf87, TASP1, YPEL2, STKLD1, ASH1L, SPRYD4, GALNT3, CDR2, LINC01278, LRRC8D, C1orf52, TPGS1, PEDS1, FAAP100, SCN4B, FHL3, LINC01556, ANKRD13C,
MYLK4, HSD11B2, ACAT1, LCE3D, LOC375196, TENM3, CHRNA7, LINC01140, RABL2B, EVI5L, PKP3, AAGAB, TSPOAP1, KLKB1, DGKE, RIOK3, PRRT3, RPS6KA2, TMEM200A, MTMR4, EGLN2, TNFAIP2, ATXN7L3B, PATE2, SMPD2,
REPS2, KIF18B, TEX35, DALRD3, NME8, COL13A1, EID2B, SHOC2, SATL1, FAM204A, NPY5R, NWD2, LGALSL, CCR6, YJEFN3, KLHL31, SIX3, RGS2, NAT14, MIGA2, SLC41A2, KLHDC1, OR2M3, PCYOX1L, PLD6,
MCTP2, GABRR1, GRM1, KCNJ14, DENND10, UBC, AMTN, NHLRC1, ODF2L, ZDHHC11, CHORDC1, ELAPOR2, PRORSD1P, SH3GLB2, OSTF1, ZNF573, ABHD17C, FLCN, CADM1, SOCS7, RGPD4-DT, KRT18P55, LINC00622, GUCY1A1, NEK10,
LRFN5, KLHL2, MLF1, HMOX2, ACP5, IL1RAP, MTO1, NRP2, MAP2K4, DIRAS3, SLC7A1, PER1, BBS12, UQCR10, REP15, LOC283788, VDAC1, CAND2, TLCD4, GBA3, ASPG, RAPGEF5, ANO3, TTC33, TPM3P9,
GRIN2B, SEMA4F, SFTA3, PDZD4, TUBB1, FCRLB, COL15A1, PPM1K, DNAI7, NDUFA5, SLC25A5-AS1, TM6SF1, LOC100129361, FBXW5, AK5, EID1, ATP5IF1, PSMC1, CYP2A13, HJV, NGRN, LRRC8E, KLHL13, FETUB, TRIM62,
MEF2A, KYNU, CYGB, ABHD5, TAFA2, F13A1, ERICH3, RXFP4, SMPDL3B, LGMN, WDR7, DZANK1, PBX4, ANKRD23, ARHGEF37, NPY1R, SERINC3, TMEM53, LRRC49, CYRIB, HYDIN, ZC3H14, CUL2, FAM20A, GOLGA1,
FGF20, MCU, TET3, CEP19, LACTB, TUSC2, CARNS1, ACOXL, UBE2W, CYB561, SFRP5, TRAPPC10, GNAZ, TAX1BP1, CXCL5, EIPR1, PANK3, PNMA3, MS4A6A, STOML1, ANKRD54, AGTPBP1, SLC35G1, LRRC38, ATP6V1D,
RUSC1, RABL2A, SUB1, CCNQ, CYRIA, C6orf58, KCNC4, ACSL3, ECEL1, LANCL3, LOC389705, CSMD3, IFT20, EPHA6, CRISP2, KCNA5, SLC25A14, PNMA2, LGALS7, SLIT1, PARP3, NFKBIE, MTOR, TSKS, C2orf69,
CPNE4, CLBA1, NAP1L3, RAB40AL, SLC51B, MDS2, SYNPR, SPANXA1, SLC60A1, MATCAP2, TCTA, NBDY, RAPGEF1, GOT1, NPEPPS, NDN, SLC31A2, ATP2C1, ANKRD20A11P, ARF5, CYSRT1, ZMYND10, ABCA10, DGCR5, TCAP,
ABLIM1, C4orf36, LYPLA2, ZNF271P, TRIM7, BCL3, TCHH, HSPH1, NUDT16L2P, YIPF7, ERRFI1, STPG1, PLPP7, ARFGAP1, ZNF793, RIPPLY3, BBOF1, ABCC8, DUOXA2, ARIH1, GALNTL5, ABHD10, CACNG5, C7, CTXN3,
CFAP36, DLEC1, CHD5, PRR16, IBTK, DYNLT2B, TRIM49, LGALS8, NPY2R, CCDC6, FTH1P14, NAALAD2, SNAI1, IL10RA, ADAM19, ANKRD30BL, ZCCHC18, ZNF385B, MAMLD1, DRC11, ANKRD20A5P, AGMO, MGA, BICDL2, PSMG3,
ALOX12B, ZNF774, TMEM253, ZDHHC14, KIFC3, VCX2, HAGHL, DPP6, KCNQ5, EXOC1, TBCB, MAGEE1, AASDHPPT, BECN1, LCE2B, RTN4IP1, ALPI, HAR1A, GKN1, CPEB2, ARHGEF12, DIPK1A, DYDC2, RRAGD, MAP7,
CCDC136, SNX11, MDH1, TSPAN16, EZHIP, CSPG4P2Y, TSPAN19, RNF215, STAG3L4, AMZ2P1, MAP1A, MORF4L2, SAMD14, ATXN10, HTR3B, RUNDC1, RRAS2, DGKI, NOVA2, ZNF770, NPR1, DCAF6, COL25A1, TMEM14A, CBLN1,
GABRE, FKTN, TPRG1L, CLTC, BTN1A1, LOC649294, CCNQP1, AP3M2, ABHD17AP3, MSX2P1, ZC3H12B, FOXP1, SLC38A7, SPRYD3, RIPPLY1, DLEU7, CRYGS, ORC5, SLC48A1, NLGN3, ZNF706, FGF7, LOC100133211, POM121L8P, PPP3R1,
NPHP4, CFAP221, FBXO9, RNF152, SLC35E4, TMX4, SCN9A, BTBD1, MPP2, PALM2AKAP2, TP63, AWAT2, GAL3ST2, PNPLA7, HSFX1, GRK5, LRRC8B, SDC1, ARID5B, NDUFB2-AS1, SYNE4, GALNT18, SEMA4A, DPY19L2P3, RASSF5,
PCDH9, FARP2, CADM3, RHOF, AGBL4, PLD5, RAB22A, STEAP2, KIAA0232, TIPE3, SDS, PCDHA8, SCAMP1, RABEP1, SPINK1, ARF1, POR, CORO6, PFKFB2, SH3BP5L, TSPAN4, PPP1R12B, OR6N2, CHST8, BTBD6,
CLOCK, STAT4, CACNB3, LAMB3, MDN1, CD177, FASN, LIG4, INPP5J, IQCK, MAP9, RABIF, CCDC30, PLCB2, IRF6, LINC02908, GUCY2F, VAT1, SLC36A2, ZFP2, MTMR2, GRAMD2A, CTSS, TRUB1, MPC1,
ZBBX, RPS6KC1, PSMC2, HTR2C, FADS3, CDH7, ZAP70, PPP1R9B, SMG7, EDEM3, SLC30A10, WDR31, FOXB2, FGF16, FBXO45, FTCD, ARMCX5, EFNB3, CELF5, OR1D4, LOC400590, DMXL2, POLR3H, SMPX, PRKACG,
L1TD1, MVK, DPCD, VSTM2L, CCNP, MOK, DRC2, MARCHF1, ABHD17AP4, FOXA1, BAP1, STRBP, OR10AD1, CELF4, CCNO, IL22RA1, BORCS6, ABHD17A, FRAT1, OIP5-AS1, RAB11FIP2, WDR1, ENTPD2, PDYN, RAB3C,
FGF14, PDIK1L, DYNLL1, KLHL18, KCNQ1OT1, FNDC1, KCNA1, SHANK2, KRT18, SLC30A3, FBXL2, AGBL5, NT5C3B, MAJIN, CDKL2, IGLL3P, STIMATE, PAQR7

Set: SZ in midcingulate cortex
